Relapsing polychondritis
Homo sapiens, Enrichr library Rare Diseases AutoRIF Gene Lists

Set type: genes associated with a disease
Resource: https://amp.pharm.mssm.edu/geneshot/

Genes (89):
ABO ACD ACE ACR AGL ANG APC ARSL ASPA BAD BCR BRCA1 BRCA2 C3 C4B C5 CAD CAPS CAPS2 CCL2 CCL4 CD163 CD1D CD34 CD4
CD44 CD5 CD68 CD7 CFP CHAD CHIA CIC CRP CTLA4 CTNS EMD ENO1 FEV GBA1 GCA GLA GPI HBA1 HLA-A HLA-B HLA-DQB1 HLA-DRB1 HP IFNG
IL10 IL12B IL1RN IL6 INA INHA ITCH LAT LRRK2 MAK MAL MARCO MATN1 MGP MIF MIP MMP3 MPO MSN NGF NLRP3 NODAL PALM PAM POLE
POMC POR PRKN RARS1 RHO SCT SLC41A1 SOST SP1 STRAP TG TNF TREM1 TRH
